# glucose homeostasis

Organism: Macaca mulatta
Source: Gene Ontology annotations
Aspect: biological process
Evidence codes: IBA biological aspect of ancestor; IEA electronic annotation; ISS sequence or structural similarity

Any process involved in the maintenance of an internal steady state of glucose within an organism or cell.

Genes annotated directly (9):
- ADIPOQ (adiponectin, C1Q and collagen domain containing): involved in, ISS
- BGLAP (bone gamma-carboxyglutamate protein): involved in, ISS
- CMKLR2 (chemerin chemokine-like receptor 2): involved in, IEA; ISS
- IL6 (interleukin 6): involved in, IEA; ISS
- INS (insulin): involved in, IBA; IEA
- INSR (insulin receptor): involved in, IBA; IEA
- LEPR (leptin receptor): involved in, IEA; ISS
- MBD5 (methyl-CpG binding domain protein 5): involved in, ISS
- RFX6 (regulatory factor X6): involved in, IEA; IBA

Genes annotated directly: involved in, IEA (50):
KCNB1, PDK4, TCF7L2, OR4M1, SLC8B1, WFS1, PYGL, ALOX5, SOX4, CCN4, LOC708732, TRPV4, BACE2, CRTC2, GCG, STK11, RPH3AL, NEUROD1, HNF1A, RBP4, PRKAA1, SLC16A1, CRY2, NGFR, KLF7,
MCU, HCRTR2, PIK3CG, ADRA2A, PAX6, DUSP29, APPL2, PDK2, CRY1, MLXIPL, TSC22D4, GUCA2B, G6PC1, GCGR, PRKAA2, FFAR2, NR1H4, SESN3, PARK7, RRAGA, OAS1, ADIPOR1, HNF4A, G6PC2, GCK

Genes annotated directly: involved in, IBA (5):
ADGRF5, ASPSCR1, FBN1, FBN2, HECTD4

Further genes annotated to more specific terms (43):
AGER, ARRB1, ATF2, CARTPT, CYP7A1, ERN1, FOXK1, FOXK2, FSHB, FSHR, GAS6, GCKR, GPER1, HIF1A, HK1, HK2, HK3, HKDC1, IGF1R, KAT5, LOC694289, LRRC8A, LRRC8D, NR1D1, NUCKS1,
OGT, PCK1, PCK2, PIK3R1, PIK3R2, PRKACA, PTPRN, PTPRN2, RAB11B, RAB11FIP2, RACK1, RPTOR, SIRT1, SLC12A7, SLC39A14, TRA2B, UCP2, USF1

Identifier: GO:0042593
Parent terms: is a carbohydrate homeostasis
Child terms with annotated genes: intracellular glucose homeostasis (52)
